# YWHAZ (tyrosine 3-monooxygenase/tryptophan 5-monooxygenase activation protein zeta)

Organism: Homo sapiens
Source: TransmiR v3, ChIP-seq

Level 1: binding at a predicted promoter (18):
- hsa-mir-5004
- hsa-mir-6751
- hsa-mir-6877
- hsa-mir-4999
- hsa-mir-6883
- hsa-mir-6719
- hsa-mir-3909
- hsa-mir-12136
- hsa-mir-640
- hsa-mir-568
- hsa-mir-6721
- hsa-mir-6784
- hsa-mir-3198-2
- hsa-mir-551b
- hsa-mir-3143
- hsa-mir-6529
- hsa-mir-339
- hsa-mir-6842

Level 2: binding at a promoter supported by high-throughput data (69):
hsa-let-7a-1 hsa-let-7d hsa-let-7f-1 hsa-mir-101-2 hsa-mir-103a-2 hsa-mir-1289-1 hsa-mir-1291 hsa-mir-148b hsa-mir-1913 hsa-mir-22 hsa-mir-301a hsa-mir-3153 hsa-mir-3162 hsa-mir-3163 hsa-mir-3173 hsa-mir-3181 hsa-mir-3651 hsa-mir-3652 hsa-mir-3654 hsa-mir-3655 hsa-mir-3940 hsa-mir-4258 hsa-mir-4312 hsa-mir-4479 hsa-mir-4482
hsa-mir-4485 hsa-mir-4517 hsa-mir-4525 hsa-mir-454 hsa-mir-4659a hsa-mir-4690 hsa-mir-4691 hsa-mir-4709 hsa-mir-4745 hsa-mir-4748 hsa-mir-4753 hsa-mir-4796 hsa-mir-4800 hsa-mir-5088 hsa-mir-5187 hsa-mir-548bb hsa-mir-5582 hsa-mir-571 hsa-mir-609 hsa-mir-6133 hsa-mir-638 hsa-mir-6515 hsa-mir-6729 hsa-mir-6762 hsa-mir-6767
hsa-mir-6785 hsa-mir-6786 hsa-mir-6791 hsa-mir-6793 hsa-mir-6799 hsa-mir-6801 hsa-mir-6802 hsa-mir-6803 hsa-mir-6804 hsa-mir-6833 hsa-mir-6840 hsa-mir-6851 hsa-mir-6866 hsa-mir-6878 hsa-mir-6884 hsa-mir-7113 hsa-mir-769 hsa-mir-7706 hsa-mir-8055
